Knobloch Syndrome
Homo sapiens, Rat Genome Database disease ontology annotations

Identifier: DOID:9002033
Synonyms: KNO; Passos-Bueno syndrome; Retinal Detachment and Occipital Encephalocele; retinal detachment, occipital encephalocele
Parent terms: is a syndrome; is a retinal detachment; is a Encephalocele
Child terms with annotated genes: Knobloch Syndrome Type II (1); Knobloch Syndrome Type I (1)
Evidence codes: EXP inferred from experiment; IAGP association of genotype and phenotype

Genes annotated directly (4):
- COL18A1 (collagen type XVIII alpha 1 chain): EXP from CTD; IAGP from ClinVar; IAGP from ClinVar PMID:12415512; 4 more
- PAK2 (p21 (RAC1) activated kinase 2): IAGP from ClinVar
- SLC16A2 (solute carrier family 16 member 2): IAGP from ClinVar PMID:20083155; IAGP from ClinVar PMID:25741868
- SLC19A1 (solute carrier family 19 member 1): IAGP from ClinVar PMID:25741868
